Organism: Macaca mulatta
Source: Gene Ontology annotations
Aspect: biological process
Evidence codes: IBA biological aspect of ancestor; IEA electronic annotation

Genes annotated directly (4):
- HMGCL (3-hydroxy-3-methylglutaryl-CoA lyase): involved in, IBA; IEA
- HMGCLL1 (3-hydroxy-3-methylglutaryl-CoA lyase like 1): involved in, IBA
- IVD (isovaleryl-CoA dehydrogenase): involved in, IBA; IEA
- MCCC2 (methylcrotonyl-CoA carboxylase subunit 2): involved in, IEA; IBA

Genes annotated directly: involved in, IEA (5):
- BCKDHB (branched chain keto acid dehydrogenase E1 subunit beta)
- AUH (AU RNA binding methylglutaconyl-CoA hydratase)
- BCAT2 (branched chain amino acid transaminase 2)
- BCAT1 (branched chain amino acid transaminase 1)
- DBT (dihydrolipoamide branched chain transacylase E2)

GO term: L-leucine catabolic process
The chemical reactions and pathways resulting in the breakdown of L-leucine.
Identifier: GO:0006552
Synonyms: L-leucine breakdown; L-leucine catabolism; L-leucine degradation
Parent terms: is a L-leucine metabolic process; is a branched-chain amino acid catabolic process; is a proteinogenic amino acid catabolic process
